E2F6 human tf ARCHS4 coexpression
Homo sapiens, Enrichr library ARCHS4 TFs Coexp

Set type: genes whose expression correlates most with the named gene across public RNA-seq samples
Resource: http://amp.pharm.mssm.edu/archs4

Genes (299):
CBX2, PRAMEF22, CEBPZ, OSCP1, DDIAS, AEN, MAGEB2, CCNA2, RPS7, PRAMEF12, CCNC, MGME1, HSPA9, RP11-402P6.15, CDCA5, BTN1A1, POM121L4P, PTGES3, EIF3C, RP5-1052M9.1, DPPA3, PSMG1, MAGEA3, JPT2, MCM8,
TCP1, SACK1D, ZNF723, EFNA4, PRAMEF18, ARGFX, SASS6, EIF1AX, MAGEA12, XPO5, ARHGAP11A, CHEK1, PABIR2, ABCF2, RAN, UBQLN1, YOD1, TPX2, DESI2, AC007919.18, ZFR, MAGEB1, CDKN2AIP, SLC25A6P2, ZNF85,
GCSH, FAM162B, PSMD8, STAMBP, TRIAP1, IGLV8-61, CCT4, HAGHL, AL590762.7, TRIM37, KHDC3L, NIFK, SNAI1P1, RPSA, WDR45B, IL17B, ZNF280A, ZSCAN4, HSF2, VENTXP3, PPIL1, HNRNPAB, PPP1R8, PHKA1, ZNF518A,
ETF1, DEK, KIF2C, ZSCAN21, PDRG1, KRT18P13, LHB, RRN3, BGLAP, RP3-391O22.1, MRPL12, MAJIN, PTPN9, MRS2, SSX2B, ENDOG, CDK8, METTL18, ATF4, SUZ12, ATG5, IMPDH2, CDC25A, CSE1L, SOX15,
RBM46, UBE2S, RAB5CP1, PRDX6, PHB1, GPHA2, HDGFL1, NAP1L1, FYTTD1, RACGAP1, OIP5, CCNE1, NOLC1, CCDC117, GINS2, DSCC1, GRWD1, TPRX2, RP11-432M8.17, PA2G4, RUMY3, MRFAP1, OLA1, CCT8, KLF17,
TRIM60, URB2, UBAC1, RP11-554D14.4, EXOSC3, NANOS3, BRIP1, NUDT21, LRRC59, BCCIP, RFPL4B, PDCL3, MRPL15, CCT3, ZNF721, BEND4, TRIM75, ZSCAN5B, RNPS1, RUMY4, GARS1, EIF3J, CPEB1, RFC3, CEP131,
FBXW11, PRAMEF25, PHF13, CCT6A, PRAMENP, FOXR1, RP11-384C12.1, WDR5, OR3A2, SSX2, PRAMEF19, UBA2, BECN2, CCNB1, SLC3A2, EIF3F, C2orf69, PRAMEF15, CTPS1, AKIRIN1, PFDN2, SEPTIN14P2, PLEKHG4, DCAF4L1, EIF5,
JAGN1, NPM3, LYPLA1, TSR1, FBXO45, IGSF5, GTF3C4, NEMP1, SPR, NUP153, CENPA, LRRC42, EIF3H, RRM2, SLC25A3, DHFR, YRDC, MLH1, PRAMEF4, ATP6V1F, PYCR1, CATSPERE, NME2, DHX33, NAA11,
DUXA, DCAF4L2, PPAN, KHDC1P1, CCT2, EIF4H, RP11-20I20.1, RFXAP, MSH2, DHCR7, NLE1, RHOXF2, PSMD2, STIL, RPRD1B, TCEA1, DIABLO, RNF138, AC078899.3, PRAMEF6, SIAH1, RBM27, PIWIL2, NRAS, TAF5,
GTF2F2, EIF4A3, ANHX, NAA50, OSGIN2, CTB-25J19.1, GPATCH3, CDC37L1, USP1, EMC8, RPLP0, CDC6, CCDC86, DDX43, DPPA3P2, GIP, TPRX1, SAE1, MATR3, MCM6, RP11-802O23.4, UBTD2, TPTE, ATMIN, UNG,
GTPBP4, IGF2BP2, ZNF735, DSCR8, DPRX, RPL7A, DHX9, MAGEA2, HNRNPC, HORMAD1, DCLRE1B, RP11-88I21.1, RAE1, LRPPRC, RPS24P18, KLF11, PRAMEF27, PABPC4, RET, MPV17L2, CSDE1, MAPRE1, RHEB, AC092573.2, GLRX3,
CAPRIN1, ARL4D, RP13-140E4.1, DHX37, MYBL2, NUP58, PRMT6, TMX2, NAA30, WDR77, LUZP4, VN1R87P, WDR43, FBXO28, TLE1, XPO1, RP11-1217F2.22, TEAD4, EIF3E, TEX19, CENPN, DAZL, HSPD1, MTHFD2
